PFOCR Pathway Figure Associations 2023
Organism: Homo sapiens
Source: Harmonizome

BAD, BID, DIABLO (PMC1767116__F3; Mitochondrial death signalling pathways (Pathway Figure Optical Character Recognition, ))
GPD1, GPD2, NDE1, TPI1 (PMC2546860__F2; Glycerol biosynthesis and other major pathways contributing to cytosolic NAD+/NADH balance in S (Pathway Figure Optical Character Recognition, ))
EOMES, FOXH1, NODAL, SOX17 (PMC3102743__F7; Nodal-Dependent Mesendoderm Specification Requires the Combinatorial Activities of FoxH1 and Eomesodermin (Pathway Figure Optical Character Recognition, ))
CDC42, IRS1, IRS2 (PMC2873688__F4; Molecular mechanism and pathway of JNK activation by p85 (Pathway Figure Optical Character Recognition, ))
ATM, JUN, MDM2, MTOR (PMC2694616__F1; Genomic Strategy to Elucidate Modules of Oncogenic Pathway Signaling Networks (Pathway Figure Optical Character Recognition, ))
RAD17, RAD50, RAD51, RAD52 (PMC101242__F7; Up-regulation of RAD51 in 8-MOP-treated cells (Pathway Figure Optical Character Recognition, ))
ATR, ATRIP, CRY2, MYC, TIMELESS, WEE1 (PMC1069621__F5; Two models for coupling of circadian and cell cycles (Pathway Figure Optical Character Recognition, ))
FH, IDH1, IDH2 (PMC3071916__F2; Insights into the Pathogenesis and Treatment of Cancer from Inborn Errors of Metabolism. (Pathway Figure Optical Character Recognition, ))
APC, GRB2, IGF1, MTOR (PMC3027010__F1; Schematic review of the molecular mechanisms linking diabetes mellitus and colorectal cancer (Pathway Figure Optical Character Recognition, ))
ABCC1, ABCC2, AR, PC, SI (PMC3000288__F1; Schematic representation of the As cycle in the environment and plants (Pathway Figure Optical Character Recognition, ))
CAT, EGF, HRG, SRC (PMC1682017__F5; Effect of HRG stimulation versus EGF stimulation in high HER2-expressing cells (Pathway Figure Optical Character Recognition, ))
CBS, MTHFR, MTR, MTRR, RFC1, TYMS (PMC2930664__F1; One-Carbon Metabolism and Alzheimer's Disease: Focus on Epigenetics (Pathway Figure Optical Character Recognition, ))
BCL2, BID, CASP9, DIABLO, FADD, FAS (PMC2888475__F1; Cellular apoptosis pathways and intervention by both cellular anti-apoptotic proteins and viral proteins encoded by oncolytic Ad, HSV and VV (Pathway Figure Optical Character Recognition, ))
CSF3, MYD88, STAT3, TLR2, TLR4 (PMC3077082__F6; Microbial manipulation of receptor crosstalk in innate immunity (Pathway Figure Optical Character Recognition, ))
GALE, GALM, GALT (PMC2075035__F2; Scheme of the Leloir pathway (Pathway Figure Optical Character Recognition, ))
BMP6, NRG1, RARB, SPRY1, STXBP6 (PMC2907875__F8; Estrogen and Xenoestrogens in Breast Cancer (Pathway Figure Optical Character Recognition, ))
BAD, BAX, BID, DIABLO, FAS (PMC3182268__F1; Apoptotic pathway to cell death from the perspective of the Bcl-2 family of proteins.1, The intrinsic pathway is initiated by various signals, principally extracellular stimuli (Pathway Figure Optical Character Recognition, ))
ABI2, APC, F2, INS, PXN, VCL (PMC2633067__F2a; Beyond Good and Evil in the Oral Cavity: Insights into Host-Microbe Relationships Derived from Transcriptional Profiling of Gingival Cells (Pathway Figure Optical Character Recognition, ))
CSNK2B, TCF3, WNT1, WNT3 (PMC1919358__F5; WNT signalling KEGG pathway consisting of three subpathways with the genes on the microarray encircled (A) and expression profiles of genes during porcine myogenesis (B) (Pathway Figure Optical Character Recognition, ))
EGFR, ERBB2, SRC (PMC1853294__F10; Cell injury to wound closure, including P2Y activation, intracellular Ca2+ release and EGFR signaling (Pathway Figure Optical Character Recognition, ))
BAX, BID, ENDOG, FADD (PMC3237908__F4; Schematic diagram shows the possible effect of xanthones on the apoptosis pathways (Pathway Figure Optical Character Recognition, ))
CAT, PTEN, SOX10 (PMC2706303__F2; Bioelectric mechanisms in regeneration: unique aspects and future perspectives (Pathway Figure Optical Character Recognition, ))
MTOR, PTEN, RHEB (PMC3127069__F1; The mTOR-signalling pathway from growth factor receptor through mTOR (Pathway Figure Optical Character Recognition, ))
C2, LPA, MAG (PMC2674702__F1; Metabolism of extracellular and intracellular bioactive lipids (Pathway Figure Optical Character Recognition, ))
APC, CD4, CR1, LTA, NOD1, NOD2 (PMC3142627__F1; Procession to Pediatric Bacteremia and Sepsis: A Series of Covert Operations and Failures in Diplomacy (Pathway Figure Optical Character Recognition, ))
CDK4, CDK6, EGF, EGFR, PI3 (PMC26984__F1; Proposed pathway of EGF-induced cell proliferation of ER- breast cancer cells (Pathway Figure Optical Character Recognition, ))
AKT3, BRAF, PTEN (PMC3038250__F4; PI3K/Akt and RAS/BRaf/MEK pathways are frequently altered in melanoma (Pathway Figure Optical Character Recognition, ))
CUL3, KEAP1, MAF, RBX1 (PMC2099624__F9; Schematic model of Nrf2 regulation by Keap1 (Pathway Figure Optical Character Recognition, ))
ATM, MCM3, MCM4 (PMC2754932__F6; Model of Udu function in DNA damage response (Pathway Figure Optical Character Recognition, ))
EEA1, EGF, EGFR, SMAD2, SMAD3 (PMC1992519__F2; Signaling on the endocytic pathway (Pathway Figure Optical Character Recognition, ))
